# membrane raft

Organism: Drosophila melanogaster
Source: Gene Ontology annotations
Aspect: cellular component
Evidence codes: EXP inferred from experiment; IBA biological aspect of ancestor; IDA direct assay; IEA electronic annotation

Any of the small (10-200 nm), heterogeneous, highly dynamic, sterol- and sphingolipid-enriched membrane domains that compartmentalize cellular processes. Small rafts can sometimes be stabilized to form larger platforms through protein-protein and protein-lipid interactions.

Genes annotated directly (6):
- Cbl (Cbl proto-oncogene): is active in, IBA
- Lamtor1 (Late endosomal/lysosomal adaptor, MAPK and MTOR activator 1): located in, IEA
- mGluR (metabotropic Glutamate Receptor): located in, IDA PMID:12923296
- qvr (quiver): located in, EXP PMID:21813698; IEA
- Sh (Shaker): located in, EXP PMID:21813698; IEA
- wg (wingless): located in, IDA PMID:15166250

Further genes annotated to more specific terms (4):
emp, Flo1, Flo2, nSMase

Identifier: GO:0045121
Synonyms: lipid raft
Parent terms: is a membrane microdomain
Child terms with annotated genes: plasma membrane raft (4)
